Organism: Sus scrofa
Source: Gene Ontology annotations
Aspect: biological process
Evidence codes: IEA electronic annotation

Genes annotated directly: involved in, IEA (6):
CD34, HPSE, KDR, NDNF, NPR2, VEGFA

GO term: vascular wound healing
Blood vessel formation when new vessels emerge from the proliferation of pre-existing blood vessels and contribute to the series of events that restore integrity to damaged vasculature.
Identifier: GO:0061042
Parent terms: is a angiogenesis involved in wound healing
